# GO0048146 positive regulation of fibroblast proliferation

Organism: Mus musculus
Source: miEAA, miRWalk GO mature

microRNAs (36):
- mmu-let-7c-5p
- mmu-miR-106b-5p
- mmu-miR-122-5p
- mmu-miR-124-3p
- mmu-mir-137
- mmu-miR-150-5p
- mmu-miR-15a-5p
- mmu-miR-16-5p
- mmu-miR-181a-5p
- mmu-miR-195a-5p
- mmu-miR-19b-3p
- mmu-miR-1a-3p
- mmu-miR-200a-3p
- mmu-miR-200b-3p
- mmu-miR-200c-3p
- mmu-miR-219a-5p
- mmu-miR-223-3p
- mmu-miR-291a-3p
- mmu-miR-291b-3p
- mmu-miR-294-3p
- mmu-miR-295-3p
- mmu-miR-301b-3p
- mmu-miR-302d-3p
- mmu-miR-30a-5p
- mmu-miR-31-5p
- mmu-miR-324-3p
- mmu-miR-340-5p
- mmu-miR-362-5p
- mmu-miR-429-3p
- mmu-miR-449a-5p
- mmu-miR-451a
- mmu-miR-541-5p
- mmu-miR-709
- mmu-miR-7b-5p
- mmu-miR-9-5p
- mmu-miR-93-5p
